Set: Germinoma
Species: Homo sapiens
Database: Enrichr library Rare Diseases AutoRIF Gene Lists
Set type: genes associated with a disease
Resource: https://amp.pharm.mssm.edu/geneshot/

Genes (126):
AASS, ABO, ACE, ADM, AFP, AGA, AIDA, ALPP, APC, ARC, AVP, BAD, BAX, BCL10, BCL2L1, BCR, BLM, BMP2, BRAF, BRCA1, C2, C3, CASP3, CCND2, CD34,
CD4, CD44, CD68, CDK4, CDKN1A, CDKN1B, CDKN2A, CDKN2B, CEACAM5, CPM, CTAG1B, CTNNB1, CYP19A1, DCC, DNMT3B, EFS, EGFR, ERBB2, FAS, FASLG, FGF4, FOXP3, GAL, GAN, GDNF,
GFAP, GHRH, GPC3, GPI, GSTP1, HDC, HLA-A, HLA-DRB1, IGF2, IGFBP3, KIT, KLF4, KRAS, LYN, MAGEA1, MAGEA3, MAGEA4, MAL, MARCO, MDM2, MGMT, MKI67, MOK, MOS, MSH2,
MTOR, MYC, NANOG, NODAL, NSF, OAT, OLAH, OSCAR, PCNA, PDGFRA, PDPN, PGC, PGD, PGP, PIP, POLE, POMC, POU5F1, PRDM1, PRL, PTEN, PTER, PTH, PTS, RB1,
REN, RET, RHO, SALL4, SCT, SELL, SNRPN, SOX17, SOX2, SOX9, SP1, SRI, SRY, SSX2, TCF3, TFAP2A, TFAP2C, TG, TNF, TOP2A, TP53, TRH, TSPY1, VIP, WT1,
XPA
